GFI1
Homo sapiens, miEAA, miRTarBase mature

microRNAs (3):
- hsa-miR-196b-5p
- hsa-miR-7-5p
- hsa-miR-142-3p
